Gene list: TG(14:1(9Z)/20:2n6/20:4(5Z,8Z,11Z,14Z))
Species: Homo sapiens
Database: Harmonizome dataset HMDB Metabolites of Enzymes
Link: http://www.hmdb.ca/metabolites/HMDB48127
Set type: metabolite
Association: protein-metabolite associations by manual literature curation
Measurement: association by literature curation

Genes (34):
APOA1, APOA4, APOA5, APOB, APOC3, APOE, CD36, CEL, CES1, CETP, CPT1A, CPT1B, CPT2, DGAT1, DGAT2, LIPA, LIPC, LIPE, LIPF, LIPG, LPL, MGLL, MOGAT1, MOGAT2, MOGAT3,
MTTP, P4HB, PLB1, PNLIP, PNLIPRP1, PNLIPRP2, PNPLA3, PNPLA4, SLC27A1
